Organism: Dictyostelium discoideum
Source: Gene Ontology annotations
Aspect: biological process
Evidence codes: IEA electronic annotation

Genes annotated directly (1):
- DDB_G0288929 (hypothetical protein): involved in, IEA

GO term: UDP-glucose transmembrane transport
The process in which UDP-glucose is transported across a membrane.
Identifier: GO:0015786
Parent terms: is a pyrimidine nucleotide-sugar transmembrane transport
